Set: SIT4
Organism: Saccharomyces cerevisiae
Source: YeastEnrichr library PPI Hubs BioGRID 2018
Set type: interaction partners of the named gene

Genes (79):
ACC1, ADO1, ARP2, ATG18, ATP3, AVT4, BEM2, BGL2, CCR4, CCT2, CCT3, CCT4, CCT6, CCT7, CDC15, CDC25, CRM1, CTK1, DHH1, DIG1, DTD1, FAA1, FAA4, FAB1, GIS2,
GLT1, GSF2, HRK1, HRR25, HRT3, HXT5, IKI3, KTI12, MAE1, MDS3, MIA40, MMS22, MRPL3, NDE1, NPA3, PFK2, PPP6R1, PPP6R2, PPP6R3, PUF2, RAI1, RCK2, RMT2, RNR2, RPL11B,
RPO21, RPT4, RRD1, RRD2, RTS3, SAP155, SAP185, SAP190, SDS24, SEC23, SEC24, SEC31, SFB3, SGF73, SIT4, SNF1, SNP1, SSB2, SSN8, SUI2, SWT21, TAP42, TCP1, TLG1, TLG2,
TOR2, UBR1, VMA5, YMR196W
